RAF-independent MAPK1 3 activation
Rattus norvegicus, Reactome, Enrichment Map gene sets

Identifier: 10184173
Note: members projected from human orthologs

Genes (23):
Ptpn11, Cdk1, Il6st, Map2k2, Dusp7, Dusp4, Il6, Dusp10, Pea15, Mapk1, Dusp9, Il6r, Map2k1, Jak1, Dusp2, Dusp16, Mapk3, Dusp1, Jak2, Dusp5, Tyk2, Dusp6, Dusp8
